Organism: Homo sapiens
Source: Gene Ontology annotations
Aspect: biological process
Evidence codes: IEA electronic annotation; ISS sequence or structural similarity

Genes annotated directly (1):
- SIX2 (SIX homeobox 2): involved in, ISS; IEA

Further genes annotated to more specific terms (5):
- OSR1 (odd-skipped related transcription factor 1)
- PAX2 (paired box 2)
- STAT1 (signal transducer and activator of transcription 1)
- TCF21 (transcription factor 21)
- WNT4 (Wnt family member 4)

GO term: mesenchymal cell differentiation involved in kidney development
The process in which relatively unspecialized cells acquire specialized structural and/or functional features that characterize the mesenchymal cells of the kidney as it progresses from its formation to the mature state.
Identifier: GO:0072161
Parent terms: is a mesenchymal cell differentiation; is a cell differentiation involved in kidney development; part of kidney mesenchyme development
Child terms with annotated genes: metanephric mesenchymal cell differentiation (5)
